GO term: regulation of transcription regulatory region DNA binding
Species: Gallus gallus
Database: Gene Ontology annotations
Description: Any process that modulates the frequency, rate or extent of transcription regulatory region DNA binding.
Identifier: GO:2000677
Parent terms: is a regulation of DNA binding
Child terms with annotated genes: positive regulation of transcription regulatory region DNA binding (2)
Aspect: biological process
Evidence codes: ISS sequence or structural similarity

Genes annotated directly (1):
- ZBTB7A (zinc finger and BTB domain containing 7A): involved in, ISS

Further genes annotated to more specific terms (2):
- GATA3 (GATA binding protein 3)
- POU4F1 (POU class 4 homeobox 1)
